Organism: Homo sapiens
Source: Enrichr library Rare Diseases AutoRIF Gene Lists
Set type: genes associated with a disease
Resource: https://amp.pharm.mssm.edu/geneshot/

Genes (18):
CD19 CD4 ABO ABR TNF ICAM1 POLE CTLA4 ERG HLA-DRB1 CD28 HLA-DQB1 CD14 HLA-B FUS IL10 FES TNFAIP3

Set: Fuchs heterochromic iridocyclitis
